porin activity
Bos taurus, Gene Ontology annotations

Enables the transfer of substances, sized less than 1000 Da, from one side of a membrane to the other. The transmembrane portions of porins consist exclusively of beta-strands which form a beta-barrel. They are found in the outer membranes of Gram-negative bacteria, mitochondria, plastids and possibly acid-fast Gram-positive bacteria.

Identifier: GO:0015288
Synonyms: porin
Parent terms: is a wide pore channel activity
Aspect: molecular function
Evidence codes: IEA electronic annotation

Genes annotated directly (1):
- BAK1 (BCL2 antagonist/killer 1): enables, IEA
